GO term: positive regulation of aortic smooth muscle cell differentiation
Species: Sus scrofa
Database: Gene Ontology annotations
Description: Any process that activates or increases the frequency, rate or extent of aortic smooth muscle cell differentiation.
Identifier: GO:1904831
Synonyms: up regulation of aortic smooth muscle cell differentiation; up-regulation of aortic smooth muscle cell differentiation; upregulation of aortic smooth muscle cell differentiation
Parent terms: is a regulation of aortic smooth muscle cell differentiation; is a positive regulation of vascular associated smooth muscle cell differentiation
Regulates: positively regulates aortic smooth muscle cell differentiation
Aspect: biological process
Evidence codes: IEA electronic annotation

Genes annotated directly (2):
- CTH (cystathionine gamma-lyase): involved in, IEA
- EFEMP2 (EGF containing fibulin extracellular matrix protein 2): involved in, IEA
